Organism: Homo sapiens
Source: ChIP-Atlas target genes
Method: ChIP-seq peaks within 1 kb of the transcription start site, averaged over public experiments; at most 1,000 genes are listed

Genes ranked by mean peak score (129):
- MTRNR2L2 (MT-RNR2 like 2 (pseudogene))
- MTRNR2L8 (MT-RNR2 like 8 (pseudogene))
- ZNF341 (zinc finger protein 341)
- BRD2 (bromodomain containing 2)
- WDR74 (WD repeat domain 74)
- RGPD2 (RANBP2 like and GRIP domain containing 2)
- RGPD1 (RANBP2 like and GRIP domain containing 1)
- KAT6A (lysine acetyltransferase 6A)
- SOCS3 (suppressor of cytokine signaling 3)
- CITED2 (Cbp/p300 interacting transactivator with ED-rich tail 2)
- DNAJB14 (DnaJ heat shock protein family (Hsp40) member B14)
- SCFD1 (sec1 family domain containing 1)
- CDK6 (cyclin dependent kinase 6)
- TTI2 (TELO2 interacting protein 2)
- RHOB (ras homolog family member B)
- MRPL24 (mitochondrial ribosomal protein L24)
- VIPAS39 (VPS33B interacting protein, apical-basolateral polarity regulator, spe-39 homolog)
- AHSA1 (activator of HSP90 ATPase activity 1)
- FEM1A (fem-1 homolog A)
- SMC4 (structural maintenance of chromosomes 4)
- KRABD2 (KRAB domain containing 2)
- DVL2 (dishevelled segment polarity protein 2)
- H3-3B (H3.3 histone B)
- FASTK (Fas activated serine/threonine kinase)
- TUBB4B (tubulin beta 4B class IVb)
- PLEC (plectin)
- STAT3 (signal transducer and activator of transcription 3)
- POLDIP3 (DNA polymerase delta interacting protein 3)
- NFAT5 (nuclear factor of activated T cells 5)
- NAT10 (N-acetyltransferase 10)
- PHF12 (PHD finger protein 12)
- ECI1 (enoyl-CoA delta isomerase 1)
- SIRT4 (sirtuin 4)
- H4C15 (H4 clustered histone 15)
- H4C14 (H4 clustered histone 14)
- POLR2J3 (RNA polymerase II subunit J3)
- SAV1 (salvador family WW domain containing protein 1)
- MRPL53 (mitochondrial ribosomal protein L53)
- CTNNA1 (catenin alpha 1)
- ZC3H10 (zinc finger CCCH-type containing 10)
- UCKL1 (uridine-cytidine kinase 1 like 1)
- CCDC90B (coiled-coil domain containing 90B)
- ST3GAL2 (ST3 beta-galactoside alpha-2,3-sialyltransferase 2)
- PRORP (protein only RNase P catalytic subunit)
- PPP2R3C (protein phosphatase 2 regulatory subunit B''gamma)
- INTS9 (integrator complex subunit 9)
- HMBOX1 (homeobox containing 1)
- CCDC85B (coiled-coil domain containing 85B)
- GABPA (GA binding protein transcription factor subunit alpha)
- ATP5PF (ATP synthase peripheral stalk subunit F6)
- ID1 (inhibitor of DNA binding 1)
- CALCOCO1 (calcium binding and coiled-coil domain 1)
- UNK (unk zinc finger)
- NCLN (nicalin)
- PRCC (proline rich mitotic checkpoint control factor)
- UFD1 (ubiquitin recognition factor in ER associated degradation 1)
- CDC45 (cell division cycle 45)
- SECISBP2 (SECIS binding protein 2)
- SUMF2 (sulfatase modifying factor 2)
- TTC13 (tetratricopeptide repeat domain 13)
- MED15 (mediator complex subunit 15)
- H4C3 (H4 clustered histone 3)
- LUC7L2 (LUC7 like 2, pre-mRNA splicing factor)
- FMC1-LUC7L2 (FMC1-LUC7L2 readthrough)
- FMC1 (formation of mitochondrial complex V assembly factor 1)
- WDPCP (WD repeat containing planar cell polarity effector)
- VCPIP1 (valosin containing protein interacting protein 1)
- MDH1 (malate dehydrogenase 1)
- C8orf44-SGK3 (C8orf44-SGK3 readthrough)
- DDX23 (DEAD-box helicase 23)
- CRTC2 (CREB regulated transcription coactivator 2)
- C12orf57 (chromosome 12 open reading frame 57)
- SNAPC5 (small nuclear RNA activating complex polypeptide 5)
- INVS (inversin)
- ERP44 (endoplasmic reticulum protein 44)
- BANP (BTG3 associated nuclear protein)
- MRPL12 (mitochondrial ribosomal protein L12)
- H2BC21 (H2B clustered histone 21)
- H2AC21 (H2A clustered histone 21)
- H2AC20 (H2A clustered histone 20)
- GRAMD2A (GRAM domain containing 2A)
- FBXL19 (F-box and leucine rich repeat protein 19)
- BOLA1 (bolA family member 1)
- ARF6 (ARF GTPase 6)
- AP2S1 (adaptor related protein complex 2 subunit sigma 1)
- SCAMP3 (secretory carrier membrane protein 3)
- PPRC1 (PPARG related coactivator 1)
- SCRIB (scribble planar cell polarity protein)
- LARS1 (leucyl-tRNA synthetase 1)
- ZNF302 (zinc finger protein 302)
- ZNF140 (zinc finger protein 140)
- CFAP418 (cilia and flagella associated protein 418)
- DYNC1I2 (dynein cytoplasmic 1 intermediate chain 2)
- TTC33 (tetratricopeptide repeat domain 33)
- PPP1R35 (protein phosphatase 1 regulatory subunit 35)
- PEX39 (peroxisomal biogenesis factor 39)
- COX18 (cytochrome c oxidase assembly factor COX18)
- ZFYVE19 (zinc finger FYVE-type containing 19)
- VPS50 (VPS50 subunit of EARP/GARPII complex)
- VANGL2 (VANGL planar cell polarity protein 2)
- HEPACAM2 (HEPACAM family member 2)
- DNAJC17 (DnaJ heat shock protein family (Hsp40) member C17)
- CLPB (ClpB family mitochondrial disaggregase)
- PYGO2 (pygopus family PHD finger 2)
- LOC101928120
- FBXW9 (F-box and WD repeat domain containing 9)
- ZNHIT1 (zinc finger HIT-type containing 1)
- TLCD1 (TLC domain containing 1)
- PLOD3 (procollagen-lysine,2-oxoglutarate 5-dioxygenase 3)
- NUDCD1 (NudC domain containing 1)
- ZNF337 (zinc finger protein 337)
- IFRD1 (interferon related developmental regulator 1)
- PRKCI (protein kinase C iota)
- THOC6 (THO complex subunit 6)
- HCFC1R1 (host cell factor C1 regulator 1)
- PABPN1 (poly(A) binding protein nuclear 1)
- H1-2 (H1.2 linker histone, cluster member)
- VTI1B (vesicle transport through interaction with t-SNAREs 1B)
- RPL10A (ribosomal protein L10a)
- ACP6 (acid phosphatase 6, lysophosphatidic)
- ZNF112 (zinc finger protein 112)
- CHD8 (chromodomain helicase DNA binding protein 8)
- HNRNPA0 (heterogeneous nuclear ribonucleoprotein A0)
- GSPT1 (G1 to S phase transition 1)
- PCBP1 (poly(rC) binding protein 1)
- C18orf32 (chromosome 18 open reading frame 32)
- RIC8B (RIC8 guanine nucleotide exchange factor B)
- NOP2 (NOP2 nucleolar protein)
- VCPKMT (valosin containing protein lysine methyltransferase)

Factor: ZMYND11 (zinc finger MYND-type containing 11)
